Organism: Mus musculus
Source: miEAA, GO Annotations indirect mature

microRNAs (5):
- mmu-miR-136-5p
- mmu-miR-140-5p
- mmu-miR-340-5p
- mmu-miR-541-5p
- mmu-miR-758-3p

microRNA set: negative regulation of T cell mediated cytotoxicity (GO:0001915)
